HCC827 Cytosol C2 30609389
Homo sapiens, Enrichr library SubCell BarCode

Set type: proteins located in a subcellular compartment
Resource: http://www.subcellbarcode.org/

Genes (897):
TOX3, APEX2, TGS1, MAP1S, CEP192, TBCK, OGFRL1, NISCH, FYCO1, APBB1, PITX1, KIF2C, MAPK8IP3, PPP1R37, EIF5, BAG1, SYNRG, PHLDB2, PSRC1, RASSF3, ODF2L, MEX3D, DEPTOR, TNFAIP2, VWA2,
CYTH3, RALGAPA1, ZNF490, ACTR3B, TEAD2, KRT80, PLEKHH1, SPATA2L, INPP5B, LDLRAP1, TNPO3, PID1, DZANK1, EML3, DEPDC5, ULK1, FBXO46, XRCC2, TAOK3, APOH, MACF1, PRKACB, EDRF1, NAXD, MCRIP1,
CPAP, DOCK4, CBLC, ANKRD39, ZNF706, VPS39, STRN3, DTX3L, BECN1, CCHCR1, RMI2, MAPKBP1, CHD1L, STYXL1, HID1, LRRC42, CAMSAP2, CUL3, LDOC1, ACD, FRMD6, KATNA1, AMOTL2, BZW1, CETN3,
MYH15, ETS1, STAMBPL1, SOCS6, LRBA, PRRC1, ARHGAP10, DALRD3, CTU1, KCTD2, PLCB1, GET4, FANCC, TRIM68, VPS52, TEC, KCNJ15, EXOC6B, VARS1, PAPLN, STRN, DCAF8L2, NKIRAS2, LURAP1L, KIF7,
RIOK1, SERPINC1, CEP85L, EEF1D, DENND10, NAA20, TOM1, CFAP20, HOMER3, RALGAPA2, FBRSL1, PDE12, GCH1, MID2, CKAP5, SOCS3, KCTD10, KPNA4, SLFN5, STK36, ZNF395, PCBP2, CDC25B, TFCP2, BRCC3,
RASSF7, PPFIA1, PTPN18, G6PC3, LENG1, UBE3A, CAMSAP3, PCDHGA11, VPS26B, RAB40C, KCTD13, NDEL1, GAK, AKAP6, BICD1, GLB1L, RAB40B, AKIRIN2, HIVEP2, ADD1, CUL4A, LRRK1, MTMR10, TNIK, CACNB3,
SEPTIN5, ATG14, XPO4, SH2D5, CUL2, THG1L, EPN1, LRRC45, MIIP, CLTA, OCRL, UBQLN1, KLHL20, NCK2, RAPGEF5, RAD54B, SCLT1, DNAJA2, USP19, RAD51, FGD1, CCNJL, REPS2, NPHP1, FKBP15,
FLAD1, HDAC7, STAM2, CIT, NBEAL1, C10orf88, CRY2, CCDC102A, SACK1D, SRP54, IQGAP1, PARD6G, HGS, TRIT1, RGS12, TTBK2, FAM151B, YJU2, TNFAIP1, ARAP2, PHACTR2, USP22, VDR, EIF4E, TBC1D9,
WDR77, SNX33, DNAJC6, ADD3, PHAX, TUT4, RIT1, WRAP73, PPFIBP2, VCP, UBR3, PIK3C2A, CYTH1, HPS1, PRKAR1B, IPMK, KCTD3, PAK4, OPHN1, CEP250, RASSF4, ANKRA2, NRBF2, CUL1, DHX32,
TNPO2, UBL4A, IFT70A, SPON1, GFOD1, ZMYM6, POC5, NAAA, GGA1, FHIP2B, LRRC7, CBY1, BCAS1, CAPZB, WDR19, MKS1, SESN2, KBTBD7, RAD51B, CYFIP1, XRCC3, RAD54L, NDE1, CUEDC1, FANCG,
SEC23A, SH3PXD2A, TRIM15, THYN1, TTC21B, SNX3, CDC20, AFTPH, NINL, CNTLN, RTKN2, GTSE1, CGNL1, TRUB1, WEE1, TEN1, GAB1, NPRL2, PPARD, CKS2, RUFY1, EXOC7, ALPK3, FXYD3, GBP3,
EXOC4, RNF166, RALBP1, LSM12, KLHDC3, GIGYF1, SCOC, BLOC1S3, RALGAPB, ID1, SMAD5, DNMBP, TANC2, ZNF511, RNF187, COPS3, EID2, UBQLN2, NAA35, KANK3, TIAM1, FOXP2, KPTN, HSPA6, PLEK2,
DCAF11, FEM1C, SRP68, HIP1R, LACTB2, PHLPP1, COL21A1, DOCK7, ARCN1, F11, SAPCD2, AHR, CMTR2, MARC3, HMMR, KLHL13, BRF1, CCDC93, SRP19, GATD1, FAM120B, EHD2, DNAJA1, ALMS1, PRKAR1A,
PHLDB3, STK3, COPS4, PTP4A2, VPS53, PPP1R13L, SHKBP1, BAG6, GOLPH3L, SYNJ1, KLHL23, CEP55, ESRP1, RGS2, SETMAR, TRAPPC12, GPD1, USP53, CACUL1, CCDC124, ARHGEF12, IFT43, VPS35, THBS1, FAM199X,
RTL8B, HYCC2, SRGAP1, UNC13D, MIPOL1, KDELR3, COG3, CSNK1A1, CLTB, PDE9A, GGA2, ECM1, FBXO21, NCKAP1, SACK1G, BAG5, VPS26A, FGD4, CARM1, EXOC8, BLTP3B, SMG7, PCBP4, SGSM2, AURKA,
COPS6, AP3S1, SPAG5, PJA1, CEP112, ANKRD10, CUL5, RTTN, IFT38, PFKFB4, SIPA1, GPS1, COG6, IFT80, NAA16, TBC1D24, CYTH2, BTAF1, COMMD2, OTULINL, FBXL12, XPO5, IFT54, STRN4, FBH1,
CARD10, ID3, SHCBP1, SNX8, CLMP, POLR3G, MCC, AK7, EEIG1, SMG6, KCTD5, BLOC1S4, SMC1B, TRAPPC11, BTBD3, PRELID3A, LRCH2, VPS16, ERICH5, DNAJB4, TAOK1, DOP1A, RNGTT, XPO1, SIK2,
RALGDS, USB1, NR1D1, CARD6, DENND5B, GRB7, FCHSD2, DIS3L, UNKL, TCF12, FANCA, PLCB3, TAF7, KPNA6, RBX1, E2F5, ABHD8, SYDE2, ZNF571, PDE4DIP, DYNLL2, EXOC1, TRIM35, NCKAP5L, CCDC28B,
EGLN3, CAND2, TRAPPC1, KDM8, ZRANB1, AMMECR1, RFXANK, TCAF2, SESN1, ALKBH1, MAP4K3, ARL4A, MAB21L4, TROAP, COQ10A, POLI, FBXO31, MEX3C, ANXA2, RIDA, RPS6KA4, C2CD4C, MAGI3, NEDD1, BLOC1S6,
GBP5, COPS8, CDKL1, TOB1, CCDC22, SMAD3, TRIM25, MVB12B, GLI3, MAP2, ARHGAP32, BIN3, JAK3, LRCH3, TRAF7, CRYBG3, STXBP5, CREBZF, KPNA5, SMARCAL1, UBP1, CEP104, NPRL3, CALCOCO2, AKAP12,
HSH2D, PPP1CB, EHBP1L1, TBC1D23, ACTBL2, PRAME, ARF6, ARHGEF26, FAAP100, NGLY1, SANBR, VPS33A, BACH1, EXOC3, EVI5, OGT, COBLL1, ARL2, TNPO1, FANCE, LTN1, ARHGEF5, ASB2, TNIP1, KLHDC10,
CETN2, RASAL2, ZNHIT2, PRKACG, HAGHL, CCDC97, TTC22, CROCC, DNAAF4, DGKD, PPP2R3C, PPP1R12B, CENPBD1P, CCNB2, CENPE, SELENOP, SGK1, CDK18, TRAPPC5, SLFN11, KANK2, SKIC8, PLEKHG1, ZBTB3, KPNA3,
EFNA1, BABAM2, KPNB1, DIP2B, ITSN1, ARF5, STUB1, TBC1D5, FBXO10, KIAA0586, FAM89A, LRCH1, ARHGEF11, CDC42EP2, MAP10, ARHGEF28, GGA3, DNAJB5, IFT172, PPP3CC, UVRAG, RUVBL2, HPCAL1, PDXDC1, ITGB1BP1,
ABTB2, PPP2R5C, CAPZA2, PLEKHJ1, RPS6KC1, GMIP, IQGAP2, TRIM46, C5orf34, EXOC5, MADD, ABCF1, DOCK5, ZMIZ2, MCM8, USP18, TRIOBP, CYLD, CDR2L, SPDEF, CTC1, KIF24, DUSP5, PPP1CA, ANKFY1,
MRFAP1, UFC1, MICAL3, TANC1, SLC38A8, TBC1D22B, AKAP13, MSANTD2, HOMER2, NCKAP5, TFDP1, WNK2, DEDD2, ZFAND2B, VPS11, ARFGEF3, CDC42EP4, ARHGAP29, MOAP1, ALOXE3, EEF1G, CAMSAP1, PADI1, COPS7A, ZNF804B,
PLEKHO2, KIF27, DEF8, BRAT1, RB1CC1, PRMT9, EIF4A2, DUS3L, VPS35L, SPTLC3, EPS15, NALF1, ALS2CL, ARHGEF4, OSBP2, MIB2, FEM1B, CCDC88A, HPS6, COG1, SOS2, SHROOM2, RASA2, ABI1, NBEA,
KLHL26, PPP1R12C, KIF21B, PIM3, PUS7L, KPNA1, PARG, SEC24C, HOOK2, MIA2, FCHO2, KRIT1, VPS8, CCDC69, HOMER1, TRIM37, CEP170, SMAD1, CABP7, MTHFS, TMUB1, RGS3, BMF, CNOT12, VSNL1,
CEP43, EXOC2, NES, ESPL1, PARP14, TMCO6, FAAP20, NHSL1, CDC42BPB, BUB1, RILP, CNTRL, KEAP1, HEATR5B, HEATR3, ARMC7, FAHD2A, PLAAT4, GUCY1B1, WDR35, SBF2, SDCCAG8, ANKRD50, SAMD9, SNX29,
CAPN15, KLHL17, NKX2-8, PA2G4, SLC7A7, EIF4G3, SRP72, NUMBL, PLEKHG4, EIF2A, CCDC88C, AZI2, FGB, MPP1, USP49, DPY30, EIF4G1, CUL4B, BCL3, TRAPPC13, SH2B1, PCMTD2, NIN, EDC3, CLEC16A,
KICS2, VPS26C, SPR, LINS1, RASSF8, SEC16A, KLHL36, SESTD1, CCDC18, FIRRM, SPTB, FHL2, CDK2, CASKIN1, TOM1L2, PIP5K1C, AASDH, SIPA1L2, PPIL1, ARMH3, SHROOM3, RNF44, PEX7, PPP1R12A, PDCD2,
ROGDI, CCDC125, MPST, BCR, TMOD2, MYO10, MROH1, SMG5, RNF41, RGP1, DCP1B, EXOC6, SPSB2, TAB3, LZTR1, PPFIA3, SACS, CSRNP2, DYNLL1, AXIN1, ESRP2, ANKHD1, CCDC89, EPS8L3, TPGS2,
CPEB2, CFAP410, VPS18, SCNM1, COPS2, ARHGAP23, USP32, CCDC142, PTX3, DUSP14, PPARGC1B, PIK3CD, MYCBP, FERRY3, RB1, RANGAP1, PRKACA, PLTP, COPZ1, AFDN, LONRF2, DIP2C, COG7, TRIM2, PKN2,
MPP2, USP35, SEC13, THUMPD2, STRIP1, BACH2, NMT2, SIRT5, PEAK1, WDTC1, HSPA8, OLFM2, GOLGA3, NF1, IFT140, NRIP3, TCHP, SNX9, STAM, USO1, ANKRD26, MAP7D2, RNASEH2C, DENND4B, ARFIP2,
PPFIBP1, CBLB, TRIM31, NLRC5, KLHL2, DIAPH3, MITD1, PARD3, BRIP1, TGFBRAP1, DENND6A, TRIM23, PELI2, CLSTN1, EIF5B, OAS2, KLHL5, LRRCC1, RPAP3, PTPN14, NAV2, PSD4, KATNAL2, DCAF7, ATG4D,
DTNBP1, IFFO2, TTC8, GANC, IFT122, VIL1, PPP1R21, KRT26, METTL25, ANK2, SMC2, OSER1, HDAC5, CCNI, NCCRP1, SDCBP2, RASSF1, CEP170B, CHEK2, PCMTD1, PHACTR4, PIK3C3, CDC37, CCDC28A, ANKRD36C,
ITCH, WASF1, ARHGEF37, LNX2, TSPYL4, ABTB1, CEP83, XKR8, TJP2, ZCCHC2, ARHGAP42, HYLS1, CDC42BPG, SH3YL1, OTUD4, RASSF5, SELL, SETD3, REPS1, MICALL1, ZUP1, ANKS6
